Transcription factor: E4F1 (E4F transcription factor 1)
Species: Homo sapiens
Database: ChEA3 tissue library, retina
Content: genes co-expressed with the factor in samples of this tissue

Co-expressed genes (300):
NUBP2, ENKD1, ANTKMT, CHTF18, ECI1, PGP, RPUSD1, MRPS34, TELO2, SIVA1, MRPS26, TRMT61A, LSM4, NTHL1, DUS3L, PPP1R16A, TEDC2, DNASE1L2, RNF166, PKD1P1, FBF1, NT5C, RUVBL2, RHOT2, CIAO3,
GADD45GIP1, ESRRA, NSUN5, WDR18, CAPN15, KATNB1, TSR3, ALYREF, YDJC, TEDC1, TIMM44, MZT2B, HAGHL, SLX1A, HGS, PAM16, METTL26, OXLD1, POLRMT, C19orf48P, GRK6, UQCC4, CHLSN, RP11-958N24.1, CTBP1,
H2AX, ARMC6, MIGA2, POLR3E, TRAP1, DCTPP1, FASTKD4, GTPBP6, METRN, EMC8, UBL4A, PPP2R3B, CHCHD2, NKX2-1, GRK2, DDX54, RAB40C, MRM3, MRPL4, ACD, PKMYT1, HRAS, LIME1, PDF, SLC66A2,
C1QBP, PYCR2, NME3, CISD3, AXIN1, PPAN, RPL13, TBL3, CCNQ, ARL6IP4, ABHD16B, RBM42, PARD6A, CFAP119, BIRC5, SNRPB, ARMC5, MRPL58, KMT5AP1, NELFB, DOHH, UQCC3, PPCDC, XRCC3, RCC1L,
RPL13P12, CYC1, POLD1, ZNF205, PRELID1, RPL21P4, NR2F6, MRPS12, MED22, PTGES2, DUS1L, TSSC4, STRA13, NDUFAF8, CDC37, INO80E, UQCRC1, AMDHD2, DVL1, NPDC1, LRWD1, GET4, GFER, SLC7A5P1, TIMM29,
PPP4C, CDT1, PSMG3, PSMC3, DNAJA3, YIF1B, POLD2, RP11-680G24.4, PLEKHH3, PIN1, CIAO2B, MRPL28, BTBD6, RABEP2, NKX2-8, CARD11, PFAS, ELAC2, TREX2, E2F4, MAD1L1, ELMO3, OAZ1, DCXR, MACROD1,
MRPL41, RABL6, LONP1, CD2BP2, MIEF2, UBAC1, TACO1, GTF2IRD1P1, ZNF282, DDX56, NHP2, TSFM, CHCHD2P8, CTDP1, RP11-20I23.1, RNASEH2A, UBE2SP2, CCDC74BP1, CEP131, BOLA2, CTU1, CHCHD2P6, HMBS, TMEM160, CTD-2116N17.1,
MAFK, SHMT2, PSMB3, BRMS1, PPP1R35, RPS2P46, RP4-583P15.15, ABCF2, C19orf25, UBE2S, CDKN2A, NDUFS6, NME1, AURKAIP1, SIRT6, MZT2A, ANAPC11, FDX2, PWP2, HSPBP1, PEX10, RP11-19G24.1, MRPL12, AIMP2, IFRD2,
TK1, AC091492.2, AAMP, RP11-977G19.10, MRPS24, OGFR, ROMO1, SLC5A2, MAPK9, ENTPD6, DECR2, ZNHIT2, MRPL17, RNPS1, RIC8A, EIF6, TSSK6, SERPINH1P1, MS4A4E, BUD31, RP11-196G11.1, RP11-24H1.1, ARFRP1, POLR2L, AC139143.2,
PTCD1, UBXN11, NOSIP, CCT3, STUB1, MRPS7, RPS2P2, DYNC2I2, FN3KRP, CTD-2086L14.1, PKD1, ADISSP, TNIP2, NMRAL1, IKBKGP1, BANF1P3, MRGBP, RP5-862P8.3, RPL3P1, RP11-465N4.2, IPO8P1, ZNF771, RP11-83J16.3, KRT8P10, BCL7B,
AC004692.5, HOXC6, FAUP1, KRT18P47, ARHGEF18, HMGN2P13, SART1, NTMT1, KRT18P8, AC097711.1, PLK1, ELOB, IMP3, PSMB6, RP5-1053E7.3, FLYWCH2, CTD-2576F9.1, ADRM1, NUS1P1, HNRNPA1P27, CSNK1G2, RP5-827C21.1, JMJD7, RPL10P1, CPNE7,
RP11-574F21.3, CKS1BP6, MCRIP2, CTD-2013N17.1, RP1-49C23.1, FCGR2A, WDR45B, RP11-183G22.1, COMTD1, GPX1P1, CTD-2666L21.2, RRP9, TOMM40, CDC20, DTYMK, BRAT1, SLX9, HES7, PAXX, AL021546.6, PYCR1, MRPL23, CTU2, MSNP1, RP11-346M5.1
